Organism: Dictyostelium discoideum
Source: Gene Ontology annotations
Aspect: biological process
Evidence codes: IBA biological aspect of ancestor

Genes annotated directly (3):
- DDB_G0291524: involved in, IBA
- DDB_G0276661 (hypothetical protein): involved in, IBA
- alfA (hypothetical protein): involved in, IBA

Further genes annotated to more specific terms (1):
DDB_G0270074

GO term: glycoside catabolic process
The chemical reactions and pathways resulting in the breakdown of glycosides, compounds in which a glycosyl group is substituted into a hydroxyl, thiol or selenol group in another compound.
Identifier: GO:0016139
Synonyms: glycoside breakdown; glycoside catabolism; glycoside degradation; O-glycoside breakdown; O-glycoside catabolic process; O-glycoside catabolism
Parent terms: is a glycoside metabolic process; is a glycosyl compound catabolic process
Child terms with annotated genes: beta-glucoside catabolic process (1)
